# glioblastoma cell

Organism: Homo sapiens
Source: TISSUES (Jensen lab), knowledge channel; confidence from 1 to 5
Aspect: BrendaTissueOBO

Glioblastoma is a general term for malignant forms of astrocytoma.

Genes annotated directly: confidence 4, UniProtKB-RC (22):
AMOTL2, APH1B, BLTP2, CCND2, CD14, CDK13, CENPU, FAM234A, KCNMA1, KIF13A, MAP4K4, NOS2, PHF20, RIN1, SDF2, SGK1, SPRED1, SPRED2, TMED1, TNC, UBAC1, VTI1B

Identifier: BTO:0000527
Parent terms: is a astrocytoma cell
